Organism: Homo sapiens
Source: miEAA, GO Annotations mature

microRNAs (1):
- hsa-miR-1-3p

microRNA set: reversible differentiation (GO:0090677)
